cell-cell junction
Mus musculus, miEAA, miRPathDB GO Cellular component mature

microRNAs (14):
- mmu-miR-3079-5p
- mmu-miR-5128
- mmu-miR-544-3p
- mmu-miR-324-5p
- mmu-miR-708-5p
- mmu-miR-34b-3p
- mmu-miR-7650-3p
- mmu-miR-1901
- mmu-miR-3058-5p
- mmu-miR-130b-3p
- mmu-miR-1224-5p
- mmu-miR-28a-5p
- mmu-miR-1904
- mmu-miR-1191b-3p
